Organism: Homo sapiens
Source: EHMN, ConsensusPathDB

Genes (26):
- SLC25A4 (solute carrier family 25 member 4)
- FOLR3 (folate receptor gamma)
- SLC25A5 (solute carrier family 25 member 5)
- SLC25A18 (solute carrier family 25 member 18)
- FOLR1 (folate receptor alpha)
- FTCD (formimidoyltransferase cyclodeaminase)
- COPA (coat protein complex I subunit alpha)
- SHMT2 (serine hydroxymethyltransferase 2)
- SLC19A1 (solute carrier family 19 member 1)
- SLC25A6 (solute carrier family 25 member 6)
- COPB2 (coat protein complex I subunit beta 2)
- MTHFD2 (methylenetetrahydrofolate dehydrogenase (NADP+ dependent) 2, methenyltetrahydrofolate cyclohydrolase)
- COPE (coat protein complex I subunit epsilon)
- MTHFD1L (methylenetetrahydrofolate dehydrogenase (NADP+ dependent) 1 like)
- COPG2 (coat protein complex I subunit gamma 2)
- SLC25A12 (solute carrier family 25 member 12)
- MTHFS (methenyltetrahydrofolate synthetase)
- SLC25A13 (solute carrier family 25 member 13)
- COPB1 (coat protein complex I subunit beta 1)
- AMT (aminomethyltransferase)
- FPGS (folylpolyglutamate synthase)
- ARCN1 (archain 1 coat protein complex I subunit delta)
- SLC25A22 (solute carrier family 25 member 22)
- SHMT1 (serine hydroxymethyltransferase 1)
- COPG1 (coat protein complex I subunit gamma 1)
- MTHFD1 (methylenetetrahydrofolate dehydrogenase, cyclohydrolase and formyltetrahydrofolate synthetase 1)

Pathway: Vitamin B9 (folate) metabolism
